# Loss of Function of TGFBR1 in Cancer

Organism: Homo sapiens
Source: Harmonizome dataset Reactome Pathways 2024
Set type: pathway
Association: protein-pathway associations from curated pathways
Measurement: association by literature curation

Genes (7):
- FKBP1A (FKBP prolyl isomerase 1A)
- SMAD2 (SMAD family member 2)
- SMAD3 (SMAD family member 3)
- TGFB1 (transforming growth factor beta 1)
- TGFBR1 (transforming growth factor beta receptor 1)
- TGFBR2 (transforming growth factor beta receptor 2)
- ZFYVE9 (zinc finger FYVE-type containing 9)

Link: https://reactome.org/PathwayBrowser/#/R-HSA-3656534
